GO term: beta-3 adrenergic receptor binding
Species: Gallus gallus
Database: Gene Ontology annotations
Description: Binding to a beta-3 adrenergic receptor.
Identifier: GO:0031699
Parent terms: is a adrenergic receptor binding
Aspect: molecular function
Evidence codes: IEA electronic annotation

Genes annotated directly (1):
- ARRDC3 (arrestin domain containing 3): enables, IEA
